microRNA set: NONHSAG004268
Species: Homo sapiens
Database: miEAA, NPInter precursor

microRNAs (1):
- hsa-mir-448
